Gene set: Synthesis, secretion, and inactivation of Glucagon-like Peptide-1 (GLP-1)
Species: Homo sapiens
Database: Harmonizome dataset Reactome Pathways 2014
Link: http://www.reactome.org/PathwayBrowser/#/R-HSA-381771
Set type: pathway

Genes (20):
- SEC11C (SEC11 homolog C, signal peptidase complex subunit)
- SEC11A (SEC11 homolog A, signal peptidase complex subunit)
- GCG (glucagon)
- GNB3 (G protein subunit beta 3)
- GPR119 (G protein-coupled receptor 119)
- GNG13 (G protein subunit gamma 13)
- TCF7L2 (transcription factor 7 like 2)
- SPCS1 (signal peptidase complex subunit 1)
- GRP (gastrin releasing peptide)
- CDX2 (caudal type homeobox 2)
- CTNNB1 (catenin beta 1)
- PAX6 (paired box 6)
- FFAR1 (free fatty acid receptor 1)
- SPCS3 (signal peptidase complex subunit 3)
- PCSK1 (proprotein convertase subtilisin/kexin type 1)
- LEP (leptin)
- GNAT3 (G protein subunit alpha transducin 3)
- SPCS2 (signal peptidase complex subunit 2)
- FFAR4 (free fatty acid receptor 4)
- DPP4 (dipeptidyl peptidase 4)
